Transcription factor: TEAD3 (TEA domain transcription factor 3)
Species: Homo sapiens
Database: ChEA3 tissue library, lung
Content: genes co-expressed with the factor in samples of this tissue

Co-expressed genes (300):
SH3BP4, VASN, FZD7, SLC2A10, RHBDF1, ZC3H7B, BAG6, ARHGAP23, PTK7, SLC39A7, CHPF, CUL7, MEX3D, PLPPR2, POFUT2, SCYL1, TEAD2, NLGN2, TMEM184B, PIK3R2, MARVELD1, BRPF3, ZDHHC8, EVI5L, MXRA8,
TRIP6, GPC1, OBSL1, SCARF2, CHPF2, EFEMP2, WIZ, QSOX1, NPR2, MTCH1, TTYH3, CNOT12, SLC39A13, GNA11, SERPINH1, ARMCX2, MAGED4B, ZNF358, RXRB, IL17RC, ZNF703, CERCAM, PLXNA1, ARHGEF17, NT5DC2,
MICALL1, COL16A1, MMP14, UBXN6, NIBAN2, CLSTN1, ZBTB47, TRAM2, LOXL1, FBRS, GIPC1, WNT5A, DCTN1, SYDE1, GPR176, MLLT1, NFIX, FBXL19, MFGE8, ADGRA2, PLOD1, FSCN1, PRKACA, ZBTB22, HOMER3,
RGMB, FSTL1, FBLIM1, RFNG, LAMP1, RUSF1, HDLBP, EMILIN1, NAB2, UPF1, LLGL1, EFS, GAS6, COL6A2, DVL3, DDR1, SPEG, MTSS2, ADCY6, PARVA, PPL, SMTN, CDC42EP1, SEC61A1, NTF3,
DAP, NYNRIN, HS6ST1, GPSM1, PXDC1, CEP170B, NECTIN2, BCAR1, COL12A1, AMOT, LMF2, RBFOX2, BTBD2, CSDC2, RP11-1166P10.1, COL1A1, COL1A2, SRF, SCAF1, ZSWIM4, EXT1, NCKAP5L, LZTS2, PLCB3, TIMP2,
LAMB2, FNDC4, ADAMTS7, SLC35B2, WNT5B, PBX2, PIEZO1, ATN1, RRBP1, NXN, P3H3, ZNF469, AP2A1, PRRC2A, LEMD2, TOR4A, DKK3, CHST14, FOXL1, CTIF, RAB23, MAP4, MAP7D1, FKBP10, TPM4,
RBM15B, WLS, PPARD, TCF3, NDST1, TBC1D16, FAM20C, RP11-989E6.13, JDP2, BOK, RGL2, BACE1, COL6A1, PEA15, SHISA4, UBTD1, ZFTA, EVA1B, TMEM132A, ADAMTS2, B3GNT9, TAGLN, TPD52L2, TRAF4, DBN1,
CD276, PTTG1IP, FZD2, COL6A3, ZNF512B, SEPTIN8, PRSS12, LRRC8A, GLYR1, PGAP6, MRC2, ARSJ, GNB2, CAPN1, MEIS3P1, DAB2IP, CAVIN1, AP1S1, PABPC4, KLF16, TMEM240, FAM114A1, COPG1, PIAS3, ECE1,
FKBP8, CSPG4, SCARA3, RAB11FIP3, UBALD1, NACC1, RANBP9, ANO4, C6orf89, SLC2A4RG, PLXNA3, PCOLCE, NES, ZNF768, DENND2B, CARM1, SDF4, PCDHGB5, TAOK2, NHSL3, MAPK3, FLNC, COL4A2, EPHB4, TMEM47,
TBC1D10B, PLXNB2, TMEM214, MAGEF1, COL5A1, RTL8C, CHD3, FAM234A, ZBTB12, EHD2, NID2, PRRX2, QARS, ZNF865, GNL1, SH2B1, SH3BP5L, CCDC120, RING1, SSC5D, ADAMTS12, CANT1, ILRUN, JUP, CHAC1,
PXDN, DLG5, EIF4G1, CHRM2, C22orf23, DAG1, ARHGDIA, EXOC7, KIF7, CNN3, SH3GLB2, IL17RE, FBN1, KDELR3, FARP1, PLEKHM2, ISY1-RAB43, DVL1, TAB1, PTPRF, FKBP9, MAST2, DAPK3, CAMSAP3, UBN1,
LTBP1, GALNT5, CMTR1, TPRG1L, RYK, CNTNAP1, NAT14, YAP1, SBF1, FGD1, TRAF7, YKT6, MICAL2, STX5, DIRAS1, SFRP1, AGRN, PDLIM7, MMP2, PTPRK, CD248, HDAC11, MYH9, SLC4A3, TPRN
